GO term: ubiquitin-like ligase-substrate adaptor activity
Species: Sus scrofa
Database: Gene Ontology annotations
Description: The binding activity of a molecule that brings together a ubiquitin-like ligase (including ubiquitin ligase and UFM1 ligase) and its substrate. Usually mediated by F-box BTB/POZ domain proteins.
Identifier: GO:1990756
Synonyms: protein binding, bridging involved in substrate recognition for ubiquitination; ubiquitin ligase substrate adaptor
Parent terms: is a enzyme-substrate adaptor activity
Aspect: molecular function
Evidence codes: IBA biological aspect of ancestor; IEA electronic annotation; ISS sequence or structural similarity

Genes annotated directly (1):
- SOCS2 (suppressor of cytokine signaling 2): enables, ISS; IEA

Genes annotated directly: enables, IBA (56):
- A0A286ZRG3
- A0A287AHD6
- A0A8W4F7C7
- ASB1 (ankyrin repeat and SOCS box containing 1)
- CCIN (calicin)
- ENC1 (ectodermal-neural cortex 1)
- FBXL15 (F-box and leucine rich repeat protein 15)
- FBXL16 (F-box and leucine rich repeat protein 16)
- FBXL17 (F-box and leucine rich repeat protein 17)
- FBXL18 (F-box and leucine rich repeat protein 18)
- FBXL21 (F-box and leucine rich repeat protein 21)
- FBXL22 (F-box and leucine rich repeat protein 22)
- FBXL3 (F-box and leucine rich repeat protein 3)
- FBXL8 (F-box and leucine rich repeat protein 8)
- FBXO10 (F-box protein 10)
- FBXO22 (F-box protein 22)
- FBXO48 (F-box protein 48)
- FBXW11 (F-box and WD repeat domain containing 11)
- FBXW4 (F-box and WD repeat domain containing 4)
- GAN (gigaxonin)
- IVNS1ABP (influenza virus NS1A binding protein)
- KBTBD12 (kelch repeat and BTB domain containing 12)
- KBTBD3 (kelch repeat and BTB domain containing 3)
- KBTBD6 (kelch repeat and BTB domain-containing protein 6)
- KBTBD7 (kelch repeat and BTB domain containing 7)
- KBTBD8 (kelch repeat and BTB domain containing 8)
- KLHL10 (kelch like family member 10)
- KLHL12 (kelch like family member 12)
- KLHL18 (kelch like family member 18)
- KLHL20 (kelch like family member 20)
- KLHL21 (kelch like family member 21)
- KLHL23 (kelch like family member 23)
- KLHL24 (kelch like family member 24)
- KLHL26 (kelch like family member 26)
- KLHL28 (kelch like family member 28)
- KLHL29 (kelch like family member 29)
- KLHL30 (kelch like family member 30)
- KLHL32 (kelch like family member 32)
- KLHL35 (kelch like family member 35)
- KLHL36 (kelch like family member 36)
- KLHL38 (kelch like family member 38)
- KLHL4 (kelch like family member 4)
- KLHL40 (kelch like family member 40)
- KLHL41 (kelch like family member 41)
- KLHL6 (kelch like family member 6)
- KLHL7 (kelch like family member 7)
- KLHL8 (kelch like family member 8)
- KLHL9 (kelch like family member 9)
- LOC100517101 (PRAME family member 27 pseudogene)
- LOC100517830 (melanoma antigen preferentially expressed in tumors-like)
- LOC100625127 (melanoma antigen preferentially expressed in tumors-like)
- LOC100737881 (PRAME family member 12)
- LOC100737926 (PRAME family member 27 pseudogene)
- LRRC75A (leucine rich repeat containing 75A)
- PLEKHN1 (pleckstrin homology domain containing N1)
- SKP2 (S-phase kinase associated protein 2)

Genes annotated directly: enables, IEA (38):
- APPBP2 (amyloid beta precursor protein binding protein 2)
- ARMC5 (armadillo repeat containing 5)
- ASB9 (ankyrin repeat and SOCS box containing 9)
- AXIN1 (axin 1)
- CCNF (cyclin F)
- DCAF1 (DDB1 and CUL4 associated factor 1)
- DCAF13 (DDB1 and CUL4 associated factor 13)
- FBXL2 (F-box and leucine rich repeat protein 2)
- FBXO28 (F-box protein 28)
- FBXO3 (F-box protein 3)
- FBXO31 (F-box protein 31)
- FBXO32 (F-box protein 32)
- FBXO4 (F-box protein 4)
- FBXO46 (F-box protein 46)
- FBXW7 (F-box and WD repeat domain containing 7)
- FBXW8 (F-box and WD repeat domain containing 8)
- FZR1 (fizzy and cell division cycle 20 related 1)
- HERPUD1 (homocysteine inducible ER protein with ubiquitin like domain 1)
- KCTD10 (potassium channel tetramerization domain containing 10)
- KCTD13 (potassium channel tetramerization domain containing 13)
- KLHDC1 (kelch domain containing 1)
- KLHDC10 (kelch domain containing 10)
- KLHDC2 (kelch domain containing 2)
- KLHDC3 (kelch domain containing 3)
- LRRC58 (leucine rich repeat containing 58)
- PAQR3 (progestin and adipoQ receptor family member 3)
- PCMTD1 (protein-L-isoaspartate (D-aspartate) O-methyltransferase domain containing 1)
- SEL1L (SEL1L adaptor subunit of ERAD E3 ubiquitin ligase)
- SKP1 (S-phase kinase associated protein 1)
- SMAD6 (SMAD family member 6)
- SMAD7 (SMAD family member 7)
- SOCS7 (suppressor of cytokine signaling 7)
- SPSB1 (splA/ryanodine receptor domain and SOCS box containing 1)
- TNFAIP1 (TNF alpha induced protein 1)
- TRIM55 (tripartite motif containing 55)
- TRPC4AP (transient receptor potential cation channel subfamily C member 4 associated protein)
- UBR4 (ubiquitin protein ligase E3 component n-recognin 4)
- WDR77 (WD repeat domain 77)

Genes annotated directly: enables, IBA; IEA (27):
KLHL2, FBXO42, FBXO11, KLHL25, KEAP1, FBXO9, KBTBD2, FEM1B, PRAME, KLHL22, KLHL15, ARRDC1, SPSB3, FBXO45, FBXO38, FEM1C, SPSB4, SPSB2, AMBRA1, RAB40C, RAB40B, FEM1A, ERCC8, BTRC, CRBN,
DET1, ARRDC4
